# GO0017166 vinculin binding

Organism: Homo sapiens
Source: miEAA, miRWalk GO mature

microRNAs (35):
- hsa-let-7b-5p
- hsa-let-7d-5p
- hsa-miR-1-3p
- hsa-miR-1229-3p
- hsa-miR-124-3p
- hsa-miR-137-3p
- hsa-miR-155-5p
- hsa-miR-16-5p
- hsa-miR-186-5p
- hsa-miR-18a-3p
- hsa-miR-193b-3p
- hsa-miR-20a-5p
- hsa-miR-218-5p
- hsa-miR-221-3p
- hsa-miR-222-3p
- hsa-miR-25-3p
- hsa-miR-26b-5p
- hsa-miR-296-3p
- hsa-miR-29a-3p
- hsa-miR-30a-5p
- hsa-miR-30c-5p
- hsa-miR-331-3p
- hsa-miR-335-5p
- hsa-miR-423-3p
- hsa-miR-423-5p
- hsa-miR-484
- hsa-miR-615-3p
- hsa-miR-744-5p
- hsa-miR-760
- hsa-miR-769-3p
- hsa-miR-877-3p
- hsa-miR-877-5p
- hsa-miR-92a-3p
- hsa-miR-92b-3p
- hsa-miR-93-3p
